Disease: Complete hydatidiform mole
Species: Homo sapiens
Database: DisGeNET, all sources
UMLS: C0678213
Class: Neoplastic Process

Score 0.3 or more (4):
NLRP7 KHDC3L TOP6BL MEI1

Score 0.1 to 0.3 (3):
- CDKN1C (cyclin dependent kinase inhibitor 1C)
- CORO1A (coronin 1A)
- H3P47 (H3 histone pseudogene 47)

Score below 0.1, mostly text-mined (54):
CIB2, CHM, TP53, BCL2, EGFR, H19, ERBB2, IGF2, PHLDA2, BCR, ZFP36L2, CGA, CGB3, CTNNB1, CTSD, DAB2, EGF, ENPEP, ERBB3, HLA-A, HLA-B, HLA-DOA, HSPA5, HTC2, IGF1,
LIF, LNPEP, MLH1, MMP2, MSH2, NME1, PEG3, PGM1, PSMB9, PTEN, RNH1, SPP1, TNFRSF1A, TWIST1, DOC2A, TNFRSF25, TNFSF14, JAKMIP2, KDELR1, ERC1, SMUG1, LGALS14, ZNF248, PROK1, HOPX,
KCNG4, CGB5, CGB8, REC114
